Organism: Danio rerio
Source: Alliance of Genome Resources disease annotations
Evidence codes: IEA electronic annotation

Associated genes (1):
- srd5a3 (steroid 5 alpha-reductase 3): implicated via orthology, IEA based on SRD5A3 (Hsa)

Disease: congenital disorder of glycosylation Iq
A congenital disorder of glycosylation I that is characterized by a highly variable phenotype typically presenting with severe visual impairment, variable ocular anomalies (such as optic nerve hypoplasia/atrophy, iris and optic nerve coloboma, congenital cataract, glaucoma), intellectual disability, cerebellar abnormalities, nystagmus, hypotonia, ataxia, and/or ichthyosiform skin lesions and has material basis in homozygous or compound heterozygous mutation in the SRD5A3 gene on chromosome 4q12.
Identifier: DOID:0080568
Synonyms: CDG1Q; CDG Iq; CDGIq; COLOBOMA, OCULAR, WITH ICHTHYOSIS, BRAIN MALFORMATIONS, AND ENDOCRINE ABNORMALITIES; congenital disorder of glycosylation 1q; Congenital Disorder of Glycosylation Type 1Q
Parent terms: is a congenital disorder of glycosylation type I; is a autosomal recessive disease
